ciliary pocket membrane
Homo sapiens, Harmonizome dataset COMPARTMENTS Text-mining Protein Localization Evidence Scores

That part of the plasma membrane found in the ciliary pocket (also called flagellar pocket). (Gene Ontology, GO_0020018)

Set type: cellular component
Association: protein-cellular component associations from automated text-mining of biomedical literature
Measurement: association by text-mining

Genes (8):
ACOT7 TF IGF2R LAMP2 ACP3 LAMP1 NT5E PLA2G1B
